# long-chain fatty acyl-CoA hydrolase activity

Organism: Canis lupus familiaris
Source: Gene Ontology annotations
Aspect: molecular function
Evidence codes: IBA biological aspect of ancestor; IEA electronic annotation; ISS sequence or structural similarity

Catalysis of the reaction: a long-chain fatty acyl-CoA + H2O = a long-chain fatty acid + CoA + H+. A long-chain fatty acid has an aliphatic tail containing 13 to 22 carbons.

Genes annotated directly (3):
- CLN5 (CLN5 intracellular trafficking protein): enables, ISS; IEA
- ACOT7 (acyl-CoA thioesterase 7): enables, IBA; IEA
- THEM5 (thioesterase superfamily member 5): enables, IBA; IEA

Genes annotated directly: enables, IEA (7):
ACOT11, ACOT8, BAAT, DESI2, HADHA, MBLAC2, PLA2G6

Identifier: GO:0052816
Parent terms: is a fatty acyl-CoA hydrolase activity
